# Meckel syndrome 7

Organism: Homo sapiens
Source: Rat Genome Database disease ontology annotations
Evidence codes: EXP inferred from experiment; IAGP association of genotype and phenotype

A Meckel syndrome that has material basis in an autosomal recessive mutation of the NPHP3 gene on chromosome 3q22.1.

Genes annotated directly (3):
- NPHP3-ACAD11 (NPHP3-ACAD11 readthrough (NMD candidate)): IAGP from ClinVar PMID:18371931; IAGP from ClinVar PMID:25741868
- LOC129937586: IAGP from ClinVar PMID:28492532
- NPHP3 (nephrocystin 3): EXP from CTD; IAGP from OMIM; IAGP from ClinVar PMID:18371931; 1 more

Identifier: DOID:0070121
Synonyms: Goldston syndrome; Meckel-Gruber syndrome, type 7; Meckel like syndrome; Meckel syndrome, type 7; MKS7; NPHP3-related Meckel-like syndrome
Parent terms: is a Meckel syndrome; is a renal-hepatic-pancreatic dysplasia; is a Dandy Walker Cyst; is a Pancreatic Cyst
